cellular response to raffinose
Canis lupus familiaris, Gene Ontology annotations

Any process that results in a change in state or activity of a cell (in terms of movement, secretion, enzyme production, gene expression, etc.) as a result of a raffinose stimulus.

Identifier: GO:0097403
Parent terms: is a cellular response to carbohydrate stimulus; is a response to raffinose
Aspect: biological process
Evidence codes: IEA electronic annotation

Genes annotated directly (1):
- ZFP36L1 (ZFP36 ring finger protein like 1): involved in, IEA
